# jaundice

Organism: Mus musculus (genes given as human orthologs)
Source: Harmonizome dataset MPO Gene-Phenotype Associations
Set type: phenotype
Association: gene-phenotype associations from phenotyping studies of knockout mice
Measurement: association by various assays depending on phenotype

Yellow pigmentation of the skin or sclera due to bilirubin, which in turn is the result of increased bilirubin concentration in the bloodstream. (Human Phenotype Ontology, HP_0000952)

Genes (11):
- ANK1 (ankyrin 1)
- FAH (fumarylacetoacetate hydrolase)
- FECH (ferrochelatase)
- FOXP3 (forkhead box P3)
- HNF1A (HNF1 homeobox A)
- INVS (inversin)
- LAMA4 (laminin subunit alpha 4)
- NR1H4 (nuclear receptor subfamily 1 group H member 4)
- ONECUT1 (one cut homeobox 1)
- SPTA1 (spectrin alpha, erythrocytic 1)
- SPTB (spectrin beta, erythrocytic)

Link: http://www.informatics.jax.org/searches/Phat.cgi?id=MP:0000611
